Organism: Homo sapiens
Source: Harmonizome dataset HMDB Metabolites of Enzymes
Set type: metabolite
Association: protein-metabolite associations by manual literature curation
Measurement: association by literature curation

Genes (34):
- CETP (cholesteryl ester transfer protein)
- P4HB (prolyl 4-hydroxylase subunit beta)
- LPL (lipoprotein lipase)
- LIPF (lipase F, gastric type)
- CEL (carboxyl ester lipase)
- LIPA (lipase A, lysosomal acid type)
- APOC3 (apolipoprotein C3)
- PNLIPRP1 (pancreatic lipase related protein 1)
- CES1 (carboxylesterase 1)
- CD36 (CD36 molecule (CD36 blood group))
- LIPG (lipase G, endothelial type)
- LIPE (lipase E, hormone sensitive type)
- MOGAT1 (monoacylglycerol O-acyltransferase 1)
- PNPLA4 (patatin like domain 4, phospholipase and triacylglycerol lipase)
- APOA1 (apolipoprotein A1)
- MOGAT3 (monoacylglycerol O-acyltransferase 3)
- MOGAT2 (monoacylglycerol O-acyltransferase 2)
- CPT1A (carnitine palmitoyltransferase 1A)
- SLC27A1 (solute carrier family 27 member 1)
- PNLIPRP2 (pancreatic lipase related protein 2 (gene/pseudogene))
- PLB1 (phospholipase B1)
- MGLL (monoglyceride lipase)
- DGAT2 (diacylglycerol O-acyltransferase 2)
- CPT1B (carnitine palmitoyltransferase 1B)
- MTTP (microsomal triglyceride transfer protein)
- APOA5 (apolipoprotein A5)
- APOB (apolipoprotein B)
- APOE (apolipoprotein E)
- CPT2 (carnitine palmitoyltransferase 2)
- PNPLA3 (patatin like domain 3, 1-acylglycerol-3-phosphate O-acyltransferase)
- DGAT1 (diacylglycerol O-acyltransferase 1)
- PNLIP (pancreatic lipase)
- LIPC (lipase C, hepatic type)
- APOA4 (apolipoprotein A4)

Set: TG(24:0/18:3(6Z,9Z,12Z)/18:4(6Z,9Z,12Z,15Z))
Link: http://www.hmdb.ca/metabolites/HMDB47407
